# GPI anchor remodelling

Organism: Macaca mulatta
Source: Gene Ontology annotations
Aspect: biological process
Evidence codes: IEA electronic annotation

Any process leading to the modification of the GPI-anchor after its transfer and attachment to a protein.

Genes annotated directly (1):
- PGAP3 (post-GPI attachment to proteins phospholipase 3): involved in, IEA

Identifier: GO:0120574
Parent terms: is a protein maturation; part of GPI anchored protein biosynthesis
